Organism: Homo sapiens
Source: Harmonizome dataset GO Molecular Function Annotations 2025
Set type: molecular function
Association: gene-molecular function associations from curated gene annotations
Measurement: association by literature curation

Genes (35):
FOLH1 AGTPBP1 CPO AEBP1 AGBL5 MINDY1 CPVL CPZ AGBL4 CPA6 CPM CTSA CPNE1 CPB1 MATCAP1 HOMER2 VASH2 ACE2 AGBL3 PEPD NAALAD2 CPE CPA1 CPA2 CPB2
VASH1 SCPEP1 CTSZ CPA4 BLMH CPA5 MINDY2 AGBL1 NAALADL1 AGBL2

Gene list: carboxypeptidase activity
Catalysis of the hydrolysis of the terminal or penultimate peptide bond at the C-terminal end of a peptide or polypeptide. (Gene Ontology, GO_0004180)
Link: http://amigo.geneontology.org/amigo/term/GO:0004180
